Gene list: GOBP_CELLULAR_RESPONSE_TO_UV_B
Species: Mus musculus
Database: MSigDB 2026.2.Mm, GO biological process
Description: cellular response to UV-B
Exact source: GO:0071493

Members (18):
Mme Mapk11 Map2k3 Map3k20 Dsg1a Hyal1 Mfap4 Nlrp1b Hyal3 Crip1 Map2k6 Dsg1b Hyal2 Cdkn1a Dsg1c Mapk14 Nlrp1a Stk11
